endoplasmic reticulum-trans-Golgi network membrane contact site
Macaca mulatta, Gene Ontology annotations

An organelle membrane contact site between the endoplasmic reticulum (ER) membrane and the trans-Golgi network (TGN) membrane.

Identifier: GO:0160258
Parent terms: is a organelle membrane contact site
Aspect: cellular component
Evidence codes: IEA electronic annotation

Genes annotated directly (6):
- CERT1 (ceramide transporter 1): is active in, IEA
- VAPB (VAMP associated protein B and C): located in, IEA
- OSBPL11 (oxysterol binding protein like 11): is active in, IEA | located in, IEA
- OSBPL9 (oxysterol binding protein like 9): located in, IEA | is active in, IEA
- VAPA (VAMP associated protein A): is active in, IEA | located in, IEA
- OSBPL10 (oxysterol binding protein like 10): located in, IEA | is active in, IEA
